Fusobacterium mortiferum: curated Gene Ontology annotations
Source: UniProt-GOA
Evidence codes: IDA direct assay

carbohydrate catabolic process (biological process, GO:0016052)
- Q09122 (Sucrose-6-phosphate hydrolase): involved in, IDA PMID:1533618
- scrK (Fructokinase): involved in, IDA PMID:1533618

beta-fructofuranosidase activity (molecular function, GO:0004564)
- Q09122: enables, IDA PMID:1533618

fructokinase activity (molecular function, GO:0008865)
- scrK: enables, IDA PMID:1533618

metal ion binding (molecular function, GO:0046872)
- scrK: enables, IDA PMID:1533618
